Organism: Homo sapiens
Source: Harmonizome dataset GO Biological Process Annotations 2015
Set type: biological process

Genes (205):
AAAS, AGFG1, AGT, AHCYL1, AKAP13, ALKBH5, ALYREF, ANKRD54, ANP32A, ATXN1, AXIN1, BUD13, CALR, CAMK1, CAMK4, CBLB, CCHCR1, CDC40, CDK5, CFL1, CHP1, CHTOP, CITED1, CPSF1, CPSF2,
CPSF3, CSE1L, DAG1, DDX19B, DDX25, DDX39A, DDX39B, DHX38, DRD1, DUSP16, DYNLT1, EGF, EGR2, EIF4E, EIF5A, EIF6, ENY2, F2R, FBXO22, FGF9, FYB1, FYRD1, FYTTD1, GLE1, GSK3B,
HES1, HHEX, HIKESHI, HNRNPA1, HSPA9, HTATIP2, HTT, ING1, IPO11, IPO13, IPO5, IPO7, IPO9, JAK2, JAK3, JUN, KPNA1, KPNA2, KPNA3, KPNA4, KPNA5, KPNA6, KPNA7, KPNB1, LMNA,
LSG1, LZTS2, MAGOH, MALT1, MAPK1, MCM3AP, MLX, MLXIP, MYBBP1A, NCBP1, NCBP2, NCKIPSD, NEMF, NEUROD1, NMD3, NOC2L, NOL6, NOP58, NPM1, NSRP1, NUP107, NUP133, NUP153, NUP155, NUP160,
NUP205, NUP214, NUP42, NUP54, NUP58, NUP62, NUP93, NUP98, NUTF2, NXF1, NXF3, NXF5, NXT1, PABPN1, PDIA3, PHAX, PHIP, PIK3R1, PKD1, PML, POLDIP3, POLR2D, POU1F1, PPP1R10, PPP3CA,
PRICKLE1, PTTG1IP, RAE1, RAN, RANBP17, RANBP2, RBM15B, RBM8A, RERE, RGS14, RITA1, RNPS1, RPAIN, RPL23, RPS15, RPSA, RSRC1, SARNP, SDAD1, SET, SIX2, SLBP, SMG1, SMG5, SMG6,
SMG7, SMURF1, SNUPN, SPRN, SPTBN1, SRRM1, SRSF1, SRSF10, SRSF11, SRSF2, SRSF3, SRSF4, SRSF5, SRSF6, SRSF7, SRSF9, STAT3, STRADA, STRADB, STYX, SYK, TCF7L2, TGFB1, TGFB2, TGFB3,
TGS1, THOC1, THOC2, THOC3, THOC5, THOC6, THOC7, TMCO6, TNPO3, TOB1, TPR, TRPS1, TSC1, TSC2, TXNIP, U2AF2, UPF1, UPF2, UPF3A, UPF3B, WRN, XPO1, XPO5, XPO6, XPO7,
XPOT, ZC3H11A, ZC3H3, ZFYVE9, ZNF384

Gene list: nuclear transport
The directed movement of substances into, out of, or within the nucleus. (Gene Ontology, GO_0051169)
Link: http://amigo.geneontology.org/amigo/term/GO:0051169
